Organism: Homo sapiens
Source: Harmonizome dataset HPO Gene-Disease Associations
Set type: phenotype
Association: gene-phenotype associations by mapping disease genes to disease phenotypes
Measurement: association by data aggregation

Genes (59):
ACSF3 ADGRV1 AFG3L2 ALDH5A1 ALDH7A1 ARX ASAH1 ASPA ATP1A2 ATP6AP2 BUB1B CACNA1D CDKL5 CHD2 CLN8 CPA6 CSTB DHFR ELOVL4 EPM2A GABRA1 GABRB3 GABRG2 GBA1 GLB1
GNAO1 GOSR2 GRN GYS1 IER3IP1 KCNMA1 KCNQ2 KCNQ3 KCTD7 LAMC3 LBR MFSD8 NDE1 NHLRC1 PCDH19 PIGA PLCB1 PRICKLE1 PRICKLE2 PRRT2 PSAP SCARB2 SCN1A SCN1B SCN2A
SCN9A SLC25A15 SLC25A22 SLC9A6 ST3GAL5 STXBP1 SZT2 TBC1D24 XK

Gene set: generalized seizures
Seizures of with initial involvement of both cerebral hemispheres. (Human Phenotype Ontology, HP_0002197)
Link: http://compbio.charite.de/hpoweb/showterm?id=HP:0002197
